# A673

Organism: Homo sapiens
Source: Harmonizome dataset CCLE Cell Line Gene CNV Profiles
Set type: cell line
Association: gene-cell line associations by copy number variation of gene across cell lines
Measurement: copy number variation by microarray

High copy number (190):
LRP4-AS1, LRP4, KBTBD4, PTPMT1, C1QTNF4, FAM180B, NDUFS3, NR1H3, PACSIN3, ACP2, DDB2, ARFGAP2, CELF1, SLC39A13, RAPSN, PSMC3, CSTPP1, MYBPC3, MADD, SPI1, MTCH2, OR4C3, OR4S1, OR4X1, OR4X2,
OR4B1, FNBP4, AGBL2, NUP160, PTPRJ, TTC17, API5, MIR670, MIR129-2, HNRNPKP3, AFG2A, KCNA4, FSHB, METTL15, SEC14L1P1, ALKBH3-AS1, HSD17B12, C11orf96, ALKBH3, ALX4, CD82, ACCSL, CHST1, LOC221122, TP53I11,
SYT13, PRDM11, TSPAN18, ACCS, EXT2, SNORD67, MIR5582, ATG13, CKAP5, ZNF408, ARHGAP1, OR4C13, OR4C45, OR4C12, LOC100507384, LINC02716, CREB3L1, DGKZ, MIR4688, MDK, CHRM4, MIR3160-1, MIR3160-2, MUC15, LIN7C,
CCDC34, LGR4, MIR610, ARL14EP, BDNF-AS, BDNF, KIF18A, HARBI1, F2, MALT1, RCN1, WT1, WT1-AS, DCDC1, PAX6, IMMP1L, ELP4, DNAJC24, FOLH1, TRIM64C, OR4A47, PHF21A, LARGE2, PEX16, CRY2,
MAPK8IP1, SLC35C1, FREY1, AMBRA1, SLC5A12, BBOX1, FIBIN, ANO3, MPPED2, EIF3M, CCDC73, PAX6-AS1, LOC100507205, TRIM49B, TRIM51G, MEIS1, LRRC4C, MST1P2, PRRG4, DEPDC7, QSER1, CSTF3-DT, CSTF3, LINC00294, TCP11L1,
NDUFAF2, FBXO3, C11orf91, LMO2, CD59, HIPK3, LOC440040, KIAA1549L, CAPRIN1, BOK-AS1, FNIP2, SPMIP2, TMEM132C, MIR3688-2, MIR3688-1, RAPGEF2, COMMD9, ELF5, NAT10, CAT, ABTB2, RAG1, RAG2, IFTAP, TRAF6,
PRR5L, MIR3973, LDLRAD3, EHF, TMEM144, ETFDH, C4orf46, PPID, LY75-CD302, LY75, TRIM44, FJX1, PAMR1, LOC642426, RXFP1, MIR1343, APIP, GUCY2GP, SLC1A2, PDHX, CETN1, CD44, CKMT1B, HSF2BP, STRC,
WASHC5, IQGAP1, KDM3B, CSNK1A1L, POSTN, SUPT20H, TRPC4, ERG, LINC00366, LINC00571, UFM1, LINC00547, LINC01106, STOML3, FREM2

Low copy number (1275):
AKAP14, DUSP7, DMRTB1, SLC25A3P1, DIO1, YIPF1, IFT25, TMEM59, CYB5R5, MRPL37, MIR4781, LDLRAD1, TCEANC2, LRRC42, RGS7, SYT14P1, LINC01347, MIR4753, LINC01132, RBM34, IRF2BP2, NDC1, LRP8, LOC550113, ATAD2B,
MRPL45P2, MYL4, MIR4677, WNT3, RPRML, MIR5089, WNT9B, GOSR2, B3GALNT2, GGPS1, TBCE, ARID4B, MIR1537, SP6, TBKBP1, NPEPPS, KPNB1, SP2, SCRN2, LRRC46, MRPL10, TBX21, CDCP2, ERO1B, HEATR1,
LGALS8-AS1, HEXIM1, HEXIM2, MAP3K14, SPATA32, GFAP, FMNL1, DNAAF19, MAP3K14-AS1, C1QL1, GJC1, ARHGAP27, KIF18B, HIGD1B, ADAM11, EFTUD2, CDK12, MIEN1, MIR4728, NEUROD2, TCAP, PNMT, STARD3, PPP1R1B, PGAP3,
EDARADD, TMPRSS11F, CDC27, RPS7P5, EFCAB13, ITGB3, SPMAP1, MIR4727, SNORA21, FBXO47, LRRC37A11P, CWC25, PSMB3, PIP4K2B, PI15, LYST, NID1, GNG4, LINC00184, MED1, STAC2, CACNB1, RPL19, ARL5C, ZPBP2,
GSDMB, TRRAP, LINC01139, MAP1LC3C, EXO1, CHML, OPN3, KMO, DHX8, ETV4, CFAP97D1, SOST, DUSP3, TMEM101, NAGS, MPP3, FAM215A, ITGA2B, MPP2, PPY, CD300LG, ARF2P, LINC02210, HNF4G, LGALS8,
ACBD4, FZD2, MEIOC, CCDC43, NBR2, NBR1, CCDC200, TMEM106A, UGT2A3, GRB7, SCAP, UGT2B11, CISD3, GPR179, MRPL45, MLLT6, PCGF2, MIR4734, MIR4726, LASP1NB, LOC100131347, RPL23, GREM2, FBXL20, PLXDC1,
ORMDL3, LRRC3C, GSDMA, PSMD3, CSF3, G6PC1, AARSD1, RND2, PTGES3L-AARSD1, VAT1, RPL27, IFI35, PTGES3L, IKZF3, FH, LSM12, HDAC5, G6PC3, MTR, ARL4D, MIR2117, ASB16, ASB16-AS1, HROB, MEOX1,
TMUB2, SLC25A39, RUNDC3A, ATXN7L3, FAM171A2, GRN, GPATCH8, PYY, UBTF, STH, SPATA18, SGCB, LRRC66, DCUN1D4, SRD5A3, SRD5A3-AS1, NMT1, DCAKD, DBF4B, TMEM165, FTCDNL1, AMBN, GC, MUC7, IGFBP4,
GJD3, UGT2B4, FDCSP, ODAM, NR1D1, RARA, CDC6, LOC339529, SOCS7, EPOP, ZP4, OSBPL7, LNX1-AS1, SSBP3, SYT1, CNTD1, VPS25, WNK4, LINC00671, COA3, AOC2, BECN1, RAMP2-AS1, AOC3, AOC4P,
RAMP2, PSME3, PDCL2, NMU, RUNDC1, CLOCK, LOC100130331, USP46, SLC4A1, KRTAP17-1, KRTAP16-1, KRT34, KRT37, KRT31, LOC100505782, KRT38, CRISPLD1, CRLF3, MAPT-IT1, KIR2DL1, CXCL1, PF4, CXCL3, CXCL5, CXCL6,
PPBP, PPBPP2, CXCL8, RPL21P44, RASL11B, YTHDC1, PLEKHM1, OPRPN, LINC01618, CABS1, ERVMER34-1, HSD17B1, NAGLU, CNTNAP1, PLEKHH3, CCR10, TUBG2, PSMC3IP, COASY, MLX, TUBG1, EZH1, LINC01289, MIR124-2, MIR124-2HG,
LOC401463, BHLHE22, UGT2B7, DCK, KRT222, SMARCE1, KRT10, KRT28, KRT27, KRT26, KRT25, KRT10-AS1, ALB, UTP3, JCHAIN, ENAM, TNS4, KRTAP9-9, KRTAP9-4, KRTAP9-2, TOP2A, KRTAP1-5, KRTAP3-2, KRTAP3-3, KRT40,
KRTAP3-1, KRT39, KRT23, KRT20, KRTAP4-9, KRTAP4-1, KRTAP4-3, KRTAP4-2, KRTAP4-5, KRTAP4-4, KRTAP4-6, CSN2, CSN1S1, HTN1, HTN3, CSN1S2BP, STATH, SULT1B1, PRR27, RAPGEFL1, WIPF2, THRA, LOC728040, CEP170, LHFPL2,
KLHL11, ZNF385C, ODAD4, KLHL10, NT5C3B, NKIRAS2, DNAJC7, CNP, FKBP10, KRT16, JUP, P3H4, KRT17, KRT42P, KRT36, KRT15, KRT13, KRT19, KRT32, KRT35, KRT9, KRT14, HAP1, GAST, EIF1,
LRIG1, RNU6-35P, ARGFXP2, RHOT1, GRSF1, LNX1-AS2, KRT12, GHDC, SLFN14, PEX12, SNORD7, FIP1L1, LOC441025, TMEM98, MIR632, C17orf75, KRT33A, GNRHR, UBA6-DT, UBA6, LOC644172, SPPL2C, COX18, MIR4449, SNORA26,
DANCR, PDGFRA, NLE1, RAD51D, FNDC8, SLC35G3, UNC45B, PF4V1, CXCL2, SLFN12L, CHIC2, AFP, FTLP10, TMPRSS11B, TMPRSS11BNL, HNF1B, MIR5010, RETREG3, NAA11, GK2, KRTAP9-8, CYP7B1, CCR7, KRTAP4-7, MOB1B,
KRTAP1-3, KRTAP4-8, KRTAP4-12, KRTAP9-1, SULT1E1, CSN1S2AP, CASC3, MSL1, C17orf78, DUSP14, FRMD3, PRSS45P, DDX52, AQP7P3, ACLY, DHX58, RAB5C, HSPB9, KAT2A, HCRT, KCNH4, LINC00974, LASP1, LHX1, STAP1,
EPGN, STAT5B, PSMD11, CDK5R1, MED24, CEP135, CRACD, MIR3123, AP2B1, LRRC37BP1, LINC00910, CCL2, CCL11, CCL8, KRT24, ZNF207, RNF145, LOC285629, UBLCP1, MAPT-AS1, CHRM3, ZNF830, LIG3, CCT6B, RFFL,
RAD51L3-RFFL, TMEM132E-DT, PRDM8, GSX2, CDKL2, ODAPH, RCHY1, THAP6, CAVIN1, STAT3, CCL16, CCL23, CCL15, CCL18, CCL3, BMP2K, PAQR3, LYZL6, EIF1B, CCL5, HEATR9, ATP6V0A1, SLC4A4, ZBED8, SLU7,
MIR3142, PTTG1, C1QTNF2, MIR146A, ADRA1B, FABP6, GAS2L2, MMP28, PGBDF, RASL10B, SLFN5, TAF15, LSM11, THG1L, C5orf52, CLINT1, EPHA5-AS1, PRAMEF1, KRTAP4-11, HERC5, HERC6, PYURF, PIGY, NAP1L5, FAM13A-AS1,
LOC440434, SPP1, AFM, SDCCAG8, YWHAEP7, AMTN, SYNRG, SRCIN1, MIR2909, SUZ12, SH3GL1P1, LRRC37B, HAVCR1, HAVCR2, TIMD4, SOWAHB, GARIN3, MED7, IGSF3, AREG, WDR64, TMPRSS11A, ECE1, SPINK2, NOA1,
POLR2B, ARL9, DHRS11, MRM1, AASDH, PAICS, PPAT, ZNHIT3, PPP1R2B, PIGW, GGNBP2, NAAA, SDAD1, PPEF2, CXCL9, SCARB2, CXCL11, CXCL10, STBD1, NUP54, ART3, MIR4450, CCK, CCL7, AA06,
SPACA3, SLC22A13, TMPRSS11GP, LOC285626, OXSR1, MYO1D, MAPT, SNORA6, SNORA62, RPSA, KDR, CSRNP1, WDR48, MOBP, XIRP1, GORASP1, CCR8, USO1, TMEM132E, FGF5, PCAT4, CCNG2, MRPL1, IL12B, NKX6-1,
STAT5A, PLCD3, CCL4, CCL14, CCL15-CCL14, ANXA3, WDFY3-AS2, RDM1, LINC00989, RPL14, SLFN11, TECRL, ZNF620, ZNF621, ZNF619, UGT2B28, CCNJL, TTC1, SOX30, RASGEF1B, BMP3, KIF26B, CSN3, IBSP, DMP1,
NUDT9, PKD2, HSP90AB3P, G3BP2, RASSF6, HSD17B11, LINC00575, TMEM150C, ENOPH1, HNRNPDL, COQ2, HPSE, ACVR2B-AS1, ARHGAP23, HIGD1A, NPFFR2, AATF, TEFM, SLC25A38, DPRXP4, ADAP2, RHBDL3, CENPC, EREG, ACVR2B,
NIPAL4, BTC, FNDC9, SNCA-AS1, MMRN1, RHD, CYP8B1, KRABD1, LNX1, ENTPD3, GPRIN3, TIGD2, HOPX, EXOC1, REST, TMPRSS11D, RUFY3, MYD88, MIR26A1, PLCD1, VILL, GABRA6, TTC21A, ANTXR2, SEPTIN11,
CCNI, CNOT6L, CDS1, ANKRD17, KRTAP9-3, SLFN12, MIR378E, C5orf58, PWWP2A, SMR3A, HERC3, PRKG2, PRPS2, UGT2A2, PPM1K, MEPE, DSPP, SPARCL1, KLHL8, HSD17B13, MIR4451, SS18L2, MIR575, HELQ, MRPS18C,
GPAT3, ABRAXAS1, PLAC8, ZBTB47, NKTR, ACKR2, KLHL40, CCDC13-AS1, CCDC13, MIR4733, ATAD5, RNF135, UTP6, COPRS, ITK, PARM1, POMGNT2, ZNF662, SPMAP2L, LOC644145, MIR3912, NUDCD2, CCNG1, RARS1, FBLL1,
MIR103A1, MIR103B1, PANK3, CCL13, CCL1, ACAA1, DLEC1, GABRB2, SNRK-AS1, KRT33B, PDHA2, SNRK, LOC285627, CX3CR1, LINC01094, MIR548AE2, THAP9-AS1, THAP9, SMR3B, SNORA14B, TOMM20, SCN11A, SCN10A, EIF1B-AS1, SLFN13,
KRTAP1-1, SPDL1, UGT2A1, LYZL4, MIR5705, XCR1, SEC22C, SEC31A, COPS4, MAPK9, TBC1D9B, LTC4S, MIR1229, MGAT4B, MAML1, CANX, SCGB3A1, FAM47E-STBD1, SPATA31J1, CYFIP2, CXCR6, EXOG, SNCA, ABHD5, ENTPD3-AS1,
SLC2A9, HMMR, NPM1, MIR218-2, TCAIM, ZNF445, ZNF35, ZNF660, ZNF197, SHROOM3, FGF18, EXOSC7, CDCP1, CLEC3B, KIAA1143, ZNF501, ZNF502, ZKSCAN7, LOC100506746, C4orf36, SLC10A6, TMEM158, WDFY3, MTHFD2L, CCR9,
CNOT6, LINC01366, KIR2DL4, CBY3, GPR137B, LZTFL1, CXCL13, MIR340, FOXI1, LINC00696, POC1A, CCR1, SQSTM1, MRNIP, GASK1A, OR2Y1, FLT4, RUFY1, HHATL, MIR193A, MIR4725, MIR365B, BMPR1B, MIRLET7G, MAT2B,
ALAS1, TWF2, TLR9, PPM1M, ATP10B, IGFBP7, TLX3, MIR138-1, MIR564, TMEM42, TGM4, KIF15, KIT, LIMD1, LIMD1-AS1, LARS2-AS1, GABRA1, BRCA1, TRG-AS1, STIMATE-MUSTN1, STIMATE, MUSTN1, SLC6A20, LOC646762, KCNMB1,
SACM1L, RNF130, LOC100507387, SNCB, MIR4281, CDHR2, GPRIN1, RNF44, SMARCAD1, CCR3, CCR2, CCR5, CCRL2, LINC00847, HEIH, MGAT1, ATOH1, PROP1, FAM153CP, GMCL2, N4BP3, NHP2, RMND5B, HNRNPH1, ALS2CL,
FAM47E, PRSS50, ARL10, KIAA1191, HIGD2A, NOP16, LOC100132146, ZFP62, CRIPTO, LRRC2, ADAM19, PRSS46P, BTNL9, RFT1, SNORD19, SNORD69, SNORD19B, NEK4, SPCS1, GABRG2, SGCD, ZNF879, ZNF354C, TOPAZ1, ZNF454,
ZDHHC3, SUZ12P1, PTH1R, PRSS42P, FAM193B, TMED9, B4GALT7, PDLIM7, DDX41, DOK3, PFN3, F12, PRR7, DBN1, MIR4638, SMYD3, PRKCD, LIN54, FAF2, CLTB, MIR585, MIR4272, LCP2, EPHA5, CACNA1D,
SCFD2, DCP1A, WWC1, RTP3, TMIE, EBF1, SIMC1, MIR4724, NRADDP, CCDC12, GRK6, PRR7-AS1, LINC00960, FRG2C, MIR135A1, GLYCTK, SLC22A14, GABRP, OR2V1, ITIH1, SEMA3G, TNNC1, GLT8D1, GNL3, NT5DC2,
UQCC5, NISCH, MIR1324, CLDN14, ITIH4, STAB1, AACSP1, RPL26L1, LOC100268168, DUSP1, MYL3, GFPT2, SLC34A1, TRIM41, FGFR4, EIF4E1B, LOC643201, KRTAP2-4, NKX2-5, HNRNPD, XYLB, FAM13A, MIR4634, PDLIM5, DRD1,
RANBP17, SFXN1, NBEAL2, FBXW11, SNTN, WDR82, KIF9, TRIM52, SRP72, HNRNPAB, PHYKPL, IGFBP7-AS1, CLK4, ZNF354A, ZNF354B, ZFP2, AFF1, LARS2, SNORA74B, CREBRF, ACTN2, MXD3, PRELID1, RAB24, LMAN2,
RGS14, LOC202181, PSMD6, PSMD6-AS2, TRIM7, ZNF346, UIMC1, PRICKLE2-AS3, PRICKLE2-AS2, CPEB4, LINC00994, PRICKLE2-AS1, TADA2A, CRHR1, KRTAP2-3, OR2V2, MYRIP, KBTBD8, HK3, BOD1, TSPAN17, TBC1D3H, VIPR1, MFAP3, LTF,
SAP30L, MSX2, ITIH3, DNAH1, WNT5A, CAMP, MIR4443, BNIP1, CDC25A, ANO10, SPINK8, NME6, TREX1, ZNF589, CCDC51, PLXNB1, TMA7, ATRIP, HAND1, GRM6, ADAMTS2, ERGIC1, MIR3141, PTPN23, CSPG5,
KLHL18, NSG2, C5orf47, C3orf49, THOC7, SETD2, TKT, PRICKLE2, LOC285593, STC2, MIR3938, CTNNB1, ACTR8, SELENOK, FAM114A2, PLD5, KANSL1, ADAMTS3, RAB11FIP4, APEH, MST1, LRTM1, KIF9-AS1, BAP1, MIR4793,
UCN2, SHISA5, IP6K2, PBRM1, NSF, KRTAP2-2, CDHR4, SH3PXD2B, RNF123, AMIGO3, GMPPB, INKA1, MIR5193, UBA7, MST1R, MON1A, CAMKV, CPLX2, ATP6V0E1, ELP6, GPR62, RRP9, PCBP4, ACY1, ABHD14A,
PARP3, ABHD14B, RPL29, DALRD3, WDR6, MIR425, NDUFAF3, MIR191, IMPDH2, RBM15B, MANF, EFCAB9, ABHD14A-ACY1, IQCF5, IQCF1, P4HTM, UBTD2, IQCF2, FLJ16171, PHF7, CNOT8, TASOR, DENND6A, ARHGEF3-AS1, ASB14,
ARF4, IL17RB, CEP15, FEZF2, BSN-DT, BSN, PDHB, ESRG, RASGEF1C, KCTD6, ACOX2, RPP14, APPL1, FAM107A, TRAIP, OMG, EVI2B, EVI2A, CACNA2D3-AS1, NEURL1B, SLC25A20, FAXDC2, ERC2-IT1, PRKAR2A, UNC5A,
MIR1226, MIR711, COL7A1, UQCRC1, FYCO1, FBXW12, TMEM89, SLC26A6, CELSR3, IP6K1, RBM5-AS1, RBM5, NAA80, HYAL3, IFRD2, SYNPR-AS1, GNAI2, LSMEM2, SEMA3B, DCAF1, GRM2, IQCF6, IQCF4P, IQCF3, SCN5A,
THOC3, ADAM5, GEMIN5, ITGA9, QARS, CIMIP7, PDE12, SLMAP, GOLGA6L4, PDE4DIP, PXK, PTPRG-AS1, ARIH2OS, ARIH2, CFHR3, KIF4B, DNASE1L3, DHX30, ADAM3A, PFKFB4, SLC38A3, GNAT1, SEMA3F, TUSC2, HYAL2,
ZMYND10, NPRL2, CYB561D2, TMEM115, KRTAP2-1, RASSF1, PCSK6, NICN1, IHO1, RAD54L2, AMT, TCTA, GPX1, MRPL22, USP19, CCDC71, LAMB2, LAMB2P1, KLHDC8B, HESX1, HPGDS, DNAH12, QRICH1, CHDH, POLR2J3,
KIR2DS4, ABHD6, MARCHF11, CFHR1, FAM3D, SMARCC1, GLIS1, DAG1, NCKIPSD, LINC00698, C3orf18, HEMK1, HYAL1, C3orf62, MIR4271, MIR4787, TEX264, RBM6, NSD1, SPATA12, ADGRL3, SCD5, FRAS1, CFAP20DC, ADAMTS9-AS2,
INSYN2B, CISH, SLC39A11, ATXN7, USP4, MYO19, CCDC158, GRIA1, SAP30L-AS1, SNORD96A, SGSM3, MAPKAPK3, CAMK1D, MAGEA8, CFAP299, IL17RD, MIR3136, MIR4273, PLCB1, UBA3, AKT3, PTPN13, ARL6IP5, RYR2, SYNPR,
SHQ1, CACNA2D2, EOLA2-DT, PROK2, GPR27, TMF1, HRH2, FLNB, UGT2B15, ERBB2, MAP4, LMOD3, NF1, KCNIP1, GXYLT2, LARP1, EOLA2, LRRC37A4P, CCDC66, RHOA, LINC00870, PRAMEF10, PRAMEF4, LOC653513, PFN1P2
